microRNA set: negative regulation of macrophage cytokine production (GO:0010936)
Species: Rattus norvegicus
Database: miEAA, GO Annotations indirect mature

microRNAs (2):
rno-miR-200a-3p, rno-miR-203a-3p
